Organism: Xenopus laevis
Source: Gene Ontology annotations
Aspect: cellular component
Evidence codes: IEA electronic annotation

Genes annotated directly: located in, IEA (18):
appl1.S, snx3.L, rab11b.2.S, MGC75872.S, appl1.L, mtor.L, rab20.S, rab14.S, rab11b.S, rab11a.L, snx3.S, rab7b.L, rab11b.2.L, rab11a.S, rab7b.S, rab11b.L, rab20.L, rab43.S

Further genes annotated to more specific terms (30):
appl2.L, dnm1.S, dnm2.L, dnm2.S, inpp5b.L, mtmr4.L, ocrl.L, ocrl.S, pikfyve.L, rab10.L, rab22a.L, rab22a.S, rab23.S, rab31.S, rab34.L, rab34.S, rab8a.L, rab8b.L, rab8b.S, rab9a.L, rab9a.S, rab9b.L, rab9b.S, slc15a2.L, slc15a2.S,
slc48a1.L, slc48a1.S, syt7.L, vamp7.L, vamp7.S

GO term: phagocytic vesicle
A membrane-bounded intracellular vesicle that arises from the ingestion of particulate material by phagocytosis.
Identifier: GO:0045335
Synonyms: phagosome
Parent terms: is a endocytic vesicle
Child terms with annotated genes: phagocytic vesicle membrane (36); early phagosome (1)
